Organism: Homo sapiens
Source: KEA3, STRING.bind library
Content: physical partners from STRING

Interacting proteins (196):
MICAL2, SPTBN1, GAS2L1, DST, LIMD2, PTPRM, WNT5A, CRIP1, PTPRK, RASGRF2, FZD7, SPTBN2, LIMA1, PTPRD, RESP18, DRP2, RASGRP2, PPL, PTPRH, PTPRT, RFXANK, PTPRO, NEGR1, PLXNA1, SDK1,
CASK, SMTNL2, NCAM1, PTPN4, CSRP2, EHBP1L1, NCAM2, PTPN23, CSRP1, PTK2, IGHV3-43D, EVPLL, PTPRR, DYTN, PTPRS, DSCAM, FLNA, GRAP, PTPN2, LRIT3, PTPN14, GRAP2, PTPN20, SOS1, RAPGEF1,
DLG5, RALGPS1, LNX1, LRGUK, WNT4, ANKRA2, CRK, TRIO, CRIP3, UTRN, FLNB, WNT2B, MAGI3, GAS2, MST1R, IRS2, WNT5B, USH2A, SYNE1, WNT6, WNT16, CSRP3, IGHV3-11, WNT3A, PLCG2,
DSP, PTPRJ, LRIT1, SPECC1L, IGDCC3, SPEG, PTPN9, RALGPS2, EPPK1, ACTN1, CLMN, IGLON5, GRB2, PTPN18, SPTB, OPCML, PLS3, SRC, ACTN2, PTPN22, NKPD1, PTPRA, PTPRU, PTPRG, RASGRF1,
MICAL3, FRMPD2, WNT2, RACK1, NTF4, TRIM23, SYNE2, PTPRQ, PTPN21, GAS2L2, KIRREL1, SPECC1, RASGRP3, IGHV3-15, PTPN3, SMTNL1, PLCG1, FLNC, WNT7B, PATJ, GRID2IP, ACTN4, PLEC, PTPRF, IGSF9B,
DSCAML1, LRRK1, PIDD1, PTPRC, RASGEF1B, WNT3, WNT10B, CRKL, LRRK2, NTF3, WNT9A, BDNF, GAS2L3, OBSCN, PLS1, EHBP1, KIDINS220, PTPRZ1, PTPRN, IGSF9, PTPN12, SDK2, A1BG-AS1, WNT11, EVPL,
PTPN1, PTPRE, MICALL1, WNT8A, WNT8B, SGK3, PDZD2, WNT1, RASGRP4, ACTN3, SPTBN4, RASGRP1, PTPN13, LSAMP, PTPRB, SNRPA1, MACF1, KIRREL2, CRIP2, LCP1, IGHV4-38-2, BIRC6, CORIN, NGF, SPTBN5,
SMTN, LRMDA, WNT9B, MICAL1, PTPN6, MET, GRAPL, PTPN7, WNT10A, PTPN11, PTPN5, SOS2, MICALL2, PTPRN2, WNT7A, NTM, PAPLN, PTK2B, IRS1, KIRREL3, DMD

Kinase: PTK7 (protein tyrosine kinase 7 (inactive))
